Set: transcription corepressor activity (GO:0003714)
Species: Caenorhabditis elegans
Database: WormEnrichr library GO Molecular Function AutoRIF
Set type: genes linked to the term through PubMed papers that mention both

Genes (24):
- let-19 (Mediator of RNA polymerase II transcription subunit 13)
- sir-2.1 (NAD-dependent protein deacetylase sir-2.1)
- lips-7 (LIPaSe related;Triacylglycerol lipase)
- cha-1 (Choline O-acetyltransferase)
- daf-16 (Forkhead box protein O)
- mpk-1 (Mitogen-activated protein kinase mpk-1)
- unc-37 (Transcription factor unc-37)
- spr-1 (REST corepressor spr-1)
- gei-8 (Nuclear receptor corepressor 1)
- sel-12 (Presenilin sel-12)
- cdk-8 (Cyclin-dependent kinase 8)
- dpy-22 (Mediator of RNA polymerase II transcription subunit 12)
- lin-12 (lin-12/Notch intracellular domain)
- cic-1 (Cyclin-C)
- unc-4 (Homeobox protein unc-4)
- tbx-2 (T-box protein 2)
- unc-18 (Acetylcholine regulator unc-18)
- lin-35 (Retinoblastoma-like protein homolog lin-35)
- lin-1 (ETS domain-containing protein)
- ykt-6 (synaptobrevin family protein)
- rab-3 (Ras-related protein Rab-3)
- unc-11 (Phosphatidylinositol-binding clathrin assembly protein unc-11)
- spr-5 (Lysine-specific histone demethylase 1)
- sur-2 (Mediator of RNA polymerase II transcription subunit 23)
